# wing disc (part 2 of 2)

Organism: Drosophila melanogaster
Source: Alliance of Genome Resources curated wild-type expression

Dorsal imaginal disc of the mesothorax. Precursor of dorsal mesothoracic structures of the adult including the postnotum, scutum, scutellum, wing, wing hinge and part of the notal pleura.

Genes expressed here, continued:
- mam: (third instar larval stage, immunohistochemistry) PMID:8725234; (larval stage, RNA in situ) PMID:8919747
- mars: (third instar larval stage, protein expression) PMID:15261830
- mats: (third instar larval stage, immunohistochemistry) PMID:18245354; (third instar larval stage, immunohistochemistry) PMID:19913529
- mbl: (larval stage, RNA in situ) PMID:26241320
- Mdr49 (Multi drug resistance 49): (wandering third instar larval stage, RNA in situ) PMID:15832942
- Mdr65: (wandering third instar larval stage, RNA in situ) PMID:15832942
- Meltrin: (wandering third instar larval stage, in situ reporter)
- MEP-1 (MEP-1): (larval stage, protein expression) PMID:19165147
- meru: (third instar larval stage, immunohistochemistry) PMID:28665270
- Mes2: (larval stage, immunohistochemistry) PMID:17029287
- Met: (wandering third instar larval stage, in situ reporter) PMID:28522854
- mew: (third instar larval stage, RNA in situ) PMID:8240969
- Mi-2: (larval stage, protein expression) PMID:19165147
- mid: (third instar larval stage, immunohistochemistry) PMID:27301278
- miple1: (third instar larval stage, RNA in situ) PMID:25380037
- miple2: (third instar larval stage, RNA in situ) PMID:25380037
- mir-932: (larval stage, transcript expression) PMID:23453925
- mir-ban (bantam): (larval stage, northern) PMID:12679032
- mirr (mirror): (third instar larval stage, in situ reporter) PMID:9477320; (third instar larval stage, in situ reporter) PMID:8582614; 3 more
- Mitf: (third instar larval stage, RNA in situ) PMID:26727288
- Mmp1: (third instar larval stage, immunohistochemistry) PMID:17301221; (wandering third instar larval stage, RNA in situ) PMID:12530966
- Mmp2 (Matrix metalloproteinase 2): (third instar larval stage, RNA in situ) PMID:11967260; (third instar larval stage, RT-PCR) PMID:11967260; 2 more
- Mnt: (third instar larval stage, immunohistochemistry) PMID:16055719
- Mob2: (wandering third instar larval stage, in situ reporter)
- Mocs1: (larval stage, RNA in situ) PMID:26241320
- moody: (larval stage, RNA in situ) PMID:26241320
- mth: (third instar larval stage, RNA in situ) PMID:22711569
- mthl1: (third instar larval stage, RNA in situ) PMID:24222713
- mthl10 (methuselah-like 10): (embryonic stage 12, RNA in situ) PMID:22711569; (embryonic stage 11, RNA in situ) PMID:22711569; 1 more
- mthl3: (third instar larval stage, RNA in situ) PMID:22711569
- mthl4: (third instar larval stage, RNA in situ) PMID:22711569
- mthl5: (third instar larval stage, immunohistochemistry) PMID:33653875
- mthl6: (third instar larval stage, RNA in situ) PMID:22711569
- Myc: (early third instar larval stage, immunohistochemistry) PMID:19897747; (wandering third instar larval stage, RNA in situ) PMID:19897747; 3 more
- mys: (third instar larval stage, RNA in situ) PMID:23560084
- nab: (third instar larval stage, immunohistochemistry) PMID:17428824; (pupal stage, immunohistochemistry) PMID:17428824
- NAT1: (third instar larval stage, RNA in situ) PMID:17716306
- Nckx30C: (third instar larval stage, northern) PMID:10545508
- Nemp: (larval stage, immunohistochemistry) PMID:32923640
- NetB: (embryonic stage 14, RNA in situ) PMID:8780645; (embryonic stage 13, RNA in situ) PMID:8780645
- neur: (wandering third instar larval stage, in situ reporter) PMID:9753676; (third instar larval stage, in situ reporter) PMID:8674417; 3 more
- NijC: (larval stage, RNA in situ) PMID:26241320
- nito: (third instar larval stage, RNA in situ) PMID:25040100; (larval stage, immunohistochemistry) PMID:26324914; 1 more
- nkd (naked cuticle): (larval stage, northern) PMID:10693810
- nop5: (third instar larval stage, RNA in situ) PMID:10640717
- Nop60B: (third instar larval stage, immunohistochemistry) PMID:20608977
- nrm: (third instar larval stage, in situ reporter) PMID:8398154; (third instar larval stage, in situ reporter) PMID:2509189
- Nrt (Neurotactin): (third instar larval stage, immunohistochemistry) PMID:32815271; (third instar larval stage, immunohistochemistry) PMID:2120047
- Nsf2: (larval stage, RNA in situ) PMID:7624376
- nub: (third instar larval stage, in situ reporter) PMID:10821766; (larval stage, RNA in situ) PMID:7768195; 5 more
- O-fut1: (larval stage, transcript expression) PMID:12526814
- opa: (third instar larval stage, in situ reporter) PMID:12930782
- ORMDL: (third instar larval stage, RNA in situ) PMID:12093374
- osa: (larval stage, immunohistochemistry) PMID:9271118
- OSCP1: (third instar larval stage, immunohistochemistry) PMID:24939707
- Oseg5: (larval stage, RNA in situ) PMID:26241320
- p130CAS: (embryonic stage 14, RNA in situ); (embryonic stage 16, RNA in situ); 2 more
- pAbp: (wandering third instar larval stage, microarray) PMID:16414040
- pcm: (third instar larval stage, immunohistochemistry) PMID:25836675
- pdm2: (larval stage, RNA in situ) PMID:26241320
- peg: (wandering third instar larval stage, microarray) PMID:16414040
- Pen: (wandering third instar larval stage, in situ reporter) PMID:21343364
- Pgant1: (third instar larval stage, RNA in situ) PMID:16251381
- Pgant2: (third instar larval stage, RNA in situ) PMID:16251381
- Pgant3: (third instar larval stage, RNA in situ) PMID:16251381
- Pgant35A (Polypeptide N-acetylgalactosaminyltransferase 35A): (third instar larval stage, RNA in situ) PMID:16251381
- Pgant4: (third instar larval stage, RNA in situ) PMID:16251381
- Pgant5: (third instar larval stage, RNA in situ) PMID:16251381
- Pgant6: (third instar larval stage, RNA in situ) PMID:16251381
- Pgant7: (third instar larval stage, RNA in situ) PMID:16251381
- Pgant9 (Polypeptide N-Acetylgalactosaminyltransferase 9): (third instar larval stage, RNA in situ) PMID:16251381
- ph-d: (third instar larval stage, immunohistochemistry) PMID:28305949; (third instar larval stage, RNA in situ) PMID:28305949
- ph-p: (third instar larval stage, immunohistochemistry) PMID:28305949; (third instar larval stage, RNA in situ) PMID:28305949
- Piezo: (third instar larval stage, RNA in situ) PMID:23560084
- PIG-T: (third instar larval stage, in situ reporter) PMID:12324946
- pk: (larval stage, RNA in situ) PMID:10485852
- Pka-C1: (third instar larval stage, protein function) PMID:10451922; (larval stage, RNA in situ) PMID:26241320
- Pka-C3: (larval stage, in situ reporter) PMID:8601490
- pnr: (third instar larval stage, in situ reporter) PMID:8824191; (wandering third instar larval stage, RNA in situ) PMID:7916679; 1 more
- pnt: (second instar larval stage, in situ reporter) PMID:23479629
- PolE1: (larval stage, RNA in situ) PMID:21898761
- PolE4 (DNA polymerase epsilon subunit 4): (third instar larval stage, in situ reporter) PMID:19150446
- PolZ1: (larval stage, RNA in situ) PMID:26241320
- POSH: (third instar larval stage, RNA in situ) PMID:11868902; (wandering third instar larval stage, RNA in situ) PMID:11868902
- ppk20: (larval stage, RNA in situ) PMID:26241320
- PRAS40: (third instar larval stage, RT-PCR) PMID:22264732
- prg: (third instar larval stage, RNA in situ) PMID:28011160
- PRL-1: (third instar larval stage, immunohistochemistry) PMID:23577193; (first instar larval stage, immunohistochemistry) PMID:23577193; 2 more
- Prosalpha4: (third instar larval stage, RNA in situ) PMID:16410550
- Prp6: (third instar larval stage, RNA in situ) PMID:23560084
- prtp: (larval stage, immunohistochemistry) PMID:19927123
- Psn: (third instar larval stage, immunohistochemistry) PMID:19519249
- psq: (third instar larval stage, RNA in situ) PMID:8557044; (larval stage, immunohistochemistry) PMID:8557044; 1 more
- ptc: (third instar larval stage, in situ reporter) PMID:9858713; (third instar larval stage, in situ reporter) PMID:12324945; 4 more
- Ptip: (wandering third instar larval stage, in situ reporter)
- Pu (Punch): (third instar larval stage, in situ reporter) PMID:19387565
- puc: (third instar larval stage, in situ reporter) PMID:15063183
- Pvf1: (third instar larval stage, immunohistochemistry) PMID:15056618; (pupal stage, immunohistochemistry) PMID:15056618; 1 more
- Pvf3 (PDGF- and VEGF-related factor 3): (third instar larval stage, immunohistochemistry) PMID:15056618; (prepupal stage, immunohistochemistry) PMID:15056618; 1 more
- Pvr: (third instar larval stage, immunohistochemistry) PMID:15056618; (pupal stage, immunohistochemistry) PMID:15056618; 1 more
- px: (third instar larval stage, immunohistochemistry) PMID:10556047
- pyd: (larval stage, immunohistochemistry) PMID:11165479; (third instar larval stage, immunohistochemistry) PMID:8698238; 2 more
- pzg: (third instar larval stage, immunohistochemistry) PMID:17634285
- Rab1: (third instar larval stage, in situ reporter) PMID:22000105; (third instar larval stage, in situ reporter) PMID:22844416
- Rab10: (third instar larval stage, in situ reporter) PMID:22844416; (third instar larval stage, in situ reporter) PMID:22000105
- Rab11: (third instar larval stage, in situ reporter) PMID:22000105; (third instar larval stage, immunohistochemistry) PMID:19039786; 1 more
- Rab14: (third instar larval stage, in situ reporter) PMID:22844416; (third instar larval stage, in situ reporter) PMID:22000105
- Rab18: (third instar larval stage, in situ reporter) PMID:22844416; (third instar larval stage, in situ reporter) PMID:22000105
- Rab2: (third instar larval stage, in situ reporter) PMID:22844416; (third instar larval stage, in situ reporter) PMID:22000105
- Rab21: (third instar larval stage, in situ reporter) PMID:22844416
- Rab23: (third instar larval stage, in situ reporter) PMID:22844416
- Rab30: (third instar larval stage, in situ reporter) PMID:22844416
- Rab35: (third instar larval stage, in situ reporter) PMID:22844416; (third instar larval stage, in situ reporter) PMID:22000105
- Rab39: (third instar larval stage, in situ reporter) PMID:22844416; (third instar larval stage, in situ reporter) PMID:22000105
- Rab4: (third instar larval stage, in situ reporter) PMID:22844416; (third instar larval stage, in situ reporter) PMID:22000105
- Rab5: (third instar larval stage, in situ reporter) PMID:22844416; (third instar larval stage, in situ reporter) PMID:22000105
- Rab6: (third instar larval stage, in situ reporter) PMID:22000105; (third instar larval stage, in situ reporter) PMID:22844416
- Rab7: (third instar larval stage, in situ reporter) PMID:22844416; (third instar larval stage, in situ reporter) PMID:22000105
- Rab8: (third instar larval stage, in situ reporter) PMID:22844416; (third instar larval stage, in situ reporter) PMID:22000105
- Rala: (third instar larval stage, RNA in situ) PMID:10427090
- Rap1: (third instar larval stage, transcript expression) PMID:3097510
- RapGAP1: (pupal stage, in situ reporter) PMID:11856529; (larval stage, in situ reporter) PMID:11856529; 2 more
- Ras64B: (third instar larval stage, transcript expression) PMID:3097510
- Ras85D: (third instar larval stage, transcript expression) PMID:3097510
- RasGAP1: (third instar larval stage, RNA in situ) PMID:1547500
- Rbfox1: (third instar larval stage, immunohistochemistry) PMID:28174239
- rdog: (wandering third instar larval stage, in situ reporter); (larval stage, RNA in situ) PMID:26241320
- RecQ4: (third instar larval stage, in situ reporter) PMID:18755177
- regucalcin: (wandering third instar larval stage, RNA in situ) PMID:16077094
- repo: (third instar larval stage, immunohistochemistry) PMID:7607085
- retn: (larval stage, immunohistochemistry) PMID:12141428
- Rfx: (P-stage, immunohistochemistry) PMID:11335126
- rhea: (third instar larval stage, immunohistochemistry) PMID:12408808
- Rif1: (larval stage, western) PMID:26022086
- Rim2: (third instar larval stage, RNA in situ) PMID:23560084
- rl: (third instar larval stage, western) PMID:19935651
- Rm62 (Rm62): (larval stage, western) PMID:20196121
- rn: (prepupal stage P2, RNA in situ) PMID:2496007; (prepupal stage P1, RNA in situ) PMID:2496007; 2 more
- RNaseZ: (late third instar larval stage, in situ reporter) PMID:23867108
- Roc1a: (larval stage, RT-PCR) PMID:12062088
- Roc1b: (larval stage, RT-PCR) PMID:12062088
- rpk: (larval stage, RNA in situ) PMID:26241320
- Rpt2: (third instar larval stage, RNA in situ) PMID:16410550
- RYBP: (third instar larval stage, RNA in situ) PMID:23560084; (third instar larval stage, RNA in situ) PMID:16125914; 1 more
- salm: (larval stage, in situ reporter) PMID:10525348; (third instar larval stage, in situ reporter) PMID:9753669; 10 more
- salr: (third instar larval stage, immunohistochemistry) PMID:8632798; (third instar larval stage, RNA in situ) PMID:8632798
- Sans: (larval stage, RNA in situ) PMID:19270738
- sbb: (larval stage, RNA in situ) PMID:10880478
- sc (scute): (wandering third instar larval stage, RNA in situ) PMID:2120046; (third instar larval stage, immunohistochemistry) PMID:2044964; 7 more
- sca: (larval stage, in situ reporter) PMID:10603347; (larval stage, in situ reporter) PMID:15704110; 3 more
- Schip1: (larval stage, immunohistochemistry) PMID:26954546
- Scr: (larval stage, RNA in situ) PMID:2450726
- scrib: (larval stage, RNA in situ) PMID:26241320
- scrt: (third instar larval stage, northern) PMID:7557390
- scyl (scylla): (larval stage, RNA in situ) PMID:26241320
- sd: (third instar larval stage, in situ reporter); (wandering third instar larval stage, RNA in situ) PMID:23389965; 4 more
- sens: (larval stage, immunohistochemistry) PMID:18166084; (early third instar larval stage, immunohistochemistry) PMID:19515698; 1 more
- Ser: (third instar larval stage, protein expression) PMID:1840519; (third instar larval stage, RNA in situ) PMID:1840519; 4 more
- shn: (larval stage, RNA in situ) PMID:26241320
- sick: (third instar larval stage, RNA in situ) PMID:23560084
- sina: (third instar larval stage, immunohistochemistry) PMID:2146028
- Sln: (larval stage, RNA in situ) PMID:18838551
- Smn: (third instar larval stage, immunohistochemistry) PMID:18791638
- smo: (third instar larval stage, immunohistochemistry) PMID:23385085; (third instar larval stage, immunohistochemistry) PMID:19850026; 2 more
- sna: (embryonic stage 14, RNA in situ) PMID:8119127; (embryonic stage 16, RNA in situ); 11 more
- Snap29: (larval stage, RT-PCR) PMID:25551675; (larval stage, western) PMID:25551675
- sno: (larval stage, immunohistochemistry) PMID:9171377
- Snr1: (third instar larval stage, immunohistochemistry) PMID:12645932
- sog: (larval stage, RNA in situ) PMID:9012523
- sona: (third instar larval stage, in situ reporter) PMID:27535473; (third instar larval stage, RNA in situ) PMID:27535473; 1 more
- Sox15: (third instar larval stage, immunohistochemistry) PMID:19232522
- SPE: (larval stage, RNA in situ) PMID:26241320
- spen: (larval stage, immunohistochemistry) PMID:12783785
- Spn77Ba: (third instar larval stage, RNA in situ) PMID:12186645
- Spp (Signal peptide peptidase): (third instar larval stage, RNA in situ) PMID:15716490
- spri: (wandering third instar larval stage, in situ reporter)
- sr: (third instar larval stage, in situ reporter) PMID:15202997
- Src42A: (third instar larval stage, northern) PMID:8682295
- ss: (third instar larval stage, RNA in situ) PMID:9573046
- St2: (third instar larval stage, RNA in situ) PMID:23865965
- step: (third instar larval stage, immunohistochemistry) PMID:23549788
- Stim (Stromal interaction molecule): (third instar larval stage, immunohistochemistry) PMID:18950512; (third instar larval stage, RNA in situ) PMID:18950512
- stumps: (third instar larval stage, immunohistochemistry) PMID:12194851
- Su(H): (wandering third instar larval stage, in situ reporter); (third instar larval stage, western) PMID:8674407; 1 more
- Sulf1: (late third instar larval stage, immunohistochemistry) PMID:21305649; (late third instar larval stage, RNA in situ) PMID:21806980; 1 more
- sv: (larval stage, RNA in situ) PMID:9284046
- Swim: (larval stage, RNA in situ) PMID:22203956; (larval stage, RNA in situ) PMID:26241320; 1 more
- Tap42: (third instar larval stage, immunohistochemistry) PMID:22701670
- Tet (Ten-Eleven Translocation (TET) family protein): (third instar larval stage, RNA in situ) PMID:23560084
- tey: (third instar larval stage, RNA in situ) PMID:17174297; (larval stage, RNA in situ) PMID:26241320
- Tg: (embryonic stage 16, RNA in situ); (embryonic stage 14, RNA in situ); 2 more
- tio: (third instar larval stage, RNA in situ) PMID:19097089; (third instar larval stage, immunohistochemistry) PMID:19097089
- tkv: (third instar larval stage, RNA in situ) PMID:9735359; (third instar larval stage, in situ reporter) PMID:15063183; 2 more
- tnc: (third instar larval stage, RNA in situ) PMID:20152825; (third instar larval stage, immunohistochemistry) PMID:20152825
- Tob: (larval stage, RNA in situ) PMID:26241320
- toe: (third instar larval stage, RNA in situ) PMID:18275947
- Tollo: (third instar larval stage, in situ reporter) PMID:18000549; (third instar larval stage, RNA in situ) PMID:18000549
- Tom: (third instar larval stage, RNA in situ) PMID:11044604
- tow: (larval stage, western) PMID:19285058; (larval stage, immunohistochemistry) PMID:19285058
- Tpi: (third instar larval stage, protein function) PMID:8500545
- trn: (third instar larval stage, in situ reporter) PMID:15063183; (third instar larval stage, northern) PMID:8253267
- trx: (third instar larval stage, immunohistochemistry) PMID:7958911; (third instar larval stage, RNA in situ) PMID:7958911
- tsh: (third instar larval stage, immunohistochemistry) PMID:19097089; (larval stage, in situ reporter) PMID:11880345; 6 more
- Tsp66E: (wandering third instar larval stage, RNA in situ) PMID:23068610
- Tsp74F: (wandering third instar larval stage, RNA in situ) PMID:23068610
- tup: (second instar larval stage, immunohistochemistry) PMID:17409113; (third instar larval stage, immunohistochemistry) PMID:17409113
- twi: (third instar larval stage, RNA in situ) PMID:23479629; (second instar larval stage, RNA in situ) PMID:23479629
- tws: (larval stage, immunohistochemistry) PMID:14973271; (larval stage, northern) PMID:8383623
- Uba3: (third instar larval stage, RNA in situ) PMID:21931660
- UbcE2M (NEDD8-conjugating enzyme UbcE2M): (third instar larval stage, RNA in situ) PMID:21931660
- Ubx: (first instar larval stage, in situ reporter) PMID:23479629; (third instar larval stage, in situ reporter) PMID:12930782; 5 more
- unc-4: (wandering third instar larval stage, RNA in situ) PMID:16077094
- upd1: (third instar larval stage, in situ reporter) PMID:7892602; (second instar larval stage, RNA in situ) PMID:28045022; 1 more
- ush: (larval stage, in situ reporter) PMID:10964461
- usp: (wandering third instar larval stage, western) PMID:8088449
- Usp7: (third instar larval stage, immunohistochemistry) PMID:30679505
- Vang: (third instar larval stage, immunohistochemistry) PMID:12756182; (third instar larval stage, in situ reporter) PMID:12756182
- ver: (larval stage, RNA in situ) PMID:26241320
- vg: (third instar larval stage, transcript expression) PMID:1752439; (embryonic stage 11, RNA in situ) PMID:1752439; 19 more
- Vha16-1: (third instar larval stage, RNA in situ) PMID:26727288
- vis: (larval stage, immunohistochemistry) PMID:12756170
- vito: (third instar larval stage, RNA in situ) PMID:21177347
- vn: (second instar larval stage, RNA in situ) PMID:23479629; (wandering third instar larval stage, in situ reporter) PMID:22595244; 6 more
- wb: (third instar larval stage, immunohistochemistry) PMID:10189378
- Wbp2: (third instar larval stage, immunohistochemistry) PMID:21311569
- wech: (third instar larval stage, RNA in situ) PMID:18069688
- wg (wingless): (third instar larval stage, immunohistochemistry) PMID:18571155; (second instar larval stage, in situ reporter) PMID:11973273; 11 more
- wol: (third instar larval stage, RNA in situ) PMID:12186645
- x16: (third instar larval stage, RNA in situ) PMID:10640718
- ytr: (third instar larval stage, RNA in situ) PMID:23560084
- zfh1: (third instar larval stage, in situ reporter) PMID:29629869; (third instar larval stage, immunohistochemistry) PMID:32815271
- zfh2: (third instar larval stage, RNA in situ) PMID:12186645; (third instar larval stage, in situ reporter) PMID:7925288
- zld: (larval stage, RT-PCR) PMID:23891688; (larval stage, western) PMID:23891688

Further genes annotated to more specific terms (176):
AdamTS-B, Alp13, Amt, ana, aos, Apoltp, bbg, Bili, bon, brwl, Btk, CAH7, caps, CatB, Cdc16, CG11382, CG11504, CG11617, CG12851, CG12964, CG13398, CG13594, CG13698, CG13894, CG14441,
CG15083, CG1513, CG15525, CG15611, CG15905, CG18599, CG18766, CG2186, CG31191, CG32767, CG33090, CG4250, CG44247, CG4914, CG5180, CG5708, CG5986, CG6191, CG6923, CG7201, CG8031, CG8097, CG9215, CG9577, ChAT,
Chchd3, ci, cmet, cnc, crol, CtBP, ctp, Cyt-c1L, dbr, Dera, dl, Dlip3, DnaJ-1, DPCoAC, Dref, Drep2, Dtg, dup, Ect3, Eip93F, elfless, EndoGI, enok, Fas1, Fdx1,
fru, gcm, gek, gem, Gp150, grn, hang, hbs, Hel89B, Hers, Hex-A, HmgD, Hnf4, HnRNP-K, Hr39, hrg, hui, I-2, icln, Imp, IntS4, Jon65Aiv, Klp67A, kn, kni,
Kpc2, kst, L, l(3)L1231, Larp7, lbk, LBR, Lmpt, LpR1, LpR2, Mad, Mad1, MAN1, MESK2, Mkp3, mod, mor, mrn, mtSSB, N, NdufA3, Neb-cGP, Notum, Optix, Or9a,
Orai, orb, pbl, Pdcd4, pdm3, Pfrx, Phf7, Phk-3, phtm, pins, Pngl, Psa, pum, Pura, PVRAP, pyr, qsm, r-l, ras, Rbbp5, rdx, rho, RhoGEF2, Rox8, Rtnl1,
Sb, SdhA, Sgsh, SH3PX1, shf, slgA, Smurf, sofe, spg, spict, stg, sty, Sugb, tank, tara, Ten-m, ths, Toll-7, TSG101, upd3, Usp47, Vajk3, wdb, Wnt6, zf30C,
Zn72D

Identifier: FBbt:00001778
Synonyms: dorsal mesothoracic disc
Parent terms: is a dorsal thoracic disc; part of larval mesothoracic segment
Child terms with annotated genes: wing pouch (216); mesothoracic tergum primordium (39); wing hinge primordium (173); dorsal mesothoracic pleura primordium (10); dorsal-ventral compartment boundary of the wing disc (30); anterior-posterior compartment boundary of the wing disc (25); wing disc posterior compartment (8); wing disc anterior compartment (9); wing disc dorsal compartment (11); wing disc ventral compartment (2)
